# decreased gross chromosomal rearrangement

Organism: Schizosaccharomyces pombe
Source: PomBase single-locus phenotype annotations

A cell phenotype in which large chromosomal rearrangements occur less frequently than in wild type cells. Chromosomal rearrangements may include deletions, duplications, inversions, and translocations.

Genes whose perturbation gives this phenotype (10):
- mlo3 (RNA-binding protein Mlo3): mlo3delta (deletion, reporter gene assay) PMID:30652128
- mms2 (ubiquitin-conjugating enzyme Mms2): mms2delta (deletion, Other) PMID:34292936
- msh2 (DNA mismatch repair protein): msh2delta (deletion, reporter gene assay) PMID:32355220
- msh3 (DNA mismatch repair protein): msh3delta (deletion, reporter gene assay) PMID:32355220
- mus81 (Holliday junction resolvase subunit Mus81): mus81delta (deletion, reporter gene assay) PMID:32355220
- pcn1 (DNA polymerase delta processivity factor): pcn1-K107A (amino_acid_mutation, Not assayed or wild type, Other) PMID:34292936; pcn1-K164R (amino_acid_mutation, Not assayed or wild type, Other) PMID:34292936
- rad52 (DNA recombination mediator Rad52 (previously Rad22)): rad52-R45K (amino_acid_mutation, Not assayed or wild type, reporter gene assay) PMID:32355220
- rad8 (ATP-dependent chromatin remodeller/ubiquitin-protein ligase E3 Rad8): rad8-RING (amino_acid_mutation, Not assayed or wild type, Other) PMID:34292936; rad8-HIRAN (amino_acid_mutation, Not assayed or wild type, Other) PMID:34292936
- srr1 (SRR1 family protein, DNA-repair associated protein, Srr1, conflicting annotations across species): srr1delta (deletion, cell growth assay) PMID:37237082
- ubc4 (ubiquitin-conjugating enzyme Ubc4): ubc4-P61S (amino_acid_mutation, Not assayed or wild type, Other) PMID:34292936

Identifier: FYPO:0006810
Synonyms: decreased occurrence of gross chromosomal rearrangement
Parent terms: is a abnormal chromosome organization
Child terms with annotated genes: decreased isochromosome formation (1)
